Charcot-Marie-Tooth disease type 4B2
Xenopus tropicalis, Alliance of Genome Resources disease annotations

A Charcot-Marie-Tooth disease type 4 that has material basis in mutation in the SBF2 gene.

Identifier: DOID:0110190
Synonyms: Charcot-Marie-Tooth disease, demyelinating, type 4B2; Charcot-Marie-Tooth Disease Type 4B2, with Early-Onset Glaucoma; Charcot-Marie-Tooth Disease, With Focally Folded Myelin Sheaths, Autosomal Recessive, Type 4B2; Charcot-Marie-Tooth neuropathy type 4B2; Charcot-Marie-Tooth neuropathy type 4B2, with early-onset glaucoma; CMT4B2
Parent terms: is a Charcot-Marie-Tooth disease type 4; is a autosomal recessive disease; is a Early-Onset Glaucoma
Evidence codes: IEA electronic annotation

Associated genes (1):
- sbf2 (SET binding factor 2): implicated via orthology, IEA based on SBF2 (Hsa), Sbf2 (Mmu)
